Meningococcemia
Homo sapiens, DisGeNET, all sources

UMLS: C0025306
Class: Disease or Syndrome

Score below 0.1, mostly text-mined (20):
IL10, SERPINE1, C5, C5AR1, CPB2, MBL2, PROC, C3AR1, MAPK14, IL6, CD46, CD200, SERPINB2, PC, THBD, TNF, ADAMTS13, C5AR2, MBL3P, TLR9
